r7 part of trigeminal transition zone
Mus musculus (genes given as human orthologs), Harmonizome dataset Allen Brain Atlas Adult Mouse Brain Tissue Gene Expression Profiles

Set type: tissue
Association: gene-tissue associations by differential expression of gene across tissues
Measurement: gene expression by in situ hybridization

High expression (630):
G6PC2, JAKMIP2, CAVIN1, QTRT2, SEC14L4, TTI2, HIKESHI, DDX51, KRT13, USP48, CCT7, PIGO, TAGLN2, UTP6, TACR2, ADAM7, ASPG, LOC390937, TERB2, DIS3, DNAJC25, MAGEA11, F13B, EPC2, COMTD1,
EHMT2, MFSD8, CCDC68, PSTPIP2, TM2D1, NSD1, MYO1A, TNNI1, WDR81, MTPAP, STPG3, NR1H2, TRIM6-TRIM34, INO80D, SMIM19, NARF, SCAMP1, NAXE, GLIS2, CPNE1, PUS7L, FBXO5, SMIM1, ADAMTS17, STK35,
SCAPER, NUP54, ZNF511, LRP3, TMPRSS5, ZFP37, KLHL40, TIMM21, CPN2, SAXO6, SOWAHD, TRIM72, TJAP1, C1QTNF12, NDUFA12, NOD1, TRAF1, BABAM2, ARL14EPL, GNE, HTRA3, DSCC1, TMEM81, UCP1, C5orf47,
EIF4B, TEKT5, CBLIF, STAR, BCL2, NIPAL1, AGPS, PKP1, GP6, LYSMD1, VSIG10L, SIGMAR1, FLNC, TBC1D2, RNF181, CEP295, CEP290, SAMM50, MAT1A, RNF223, POLM, MPHOSPH9, SIT1, SMAD6, ELMOD2,
DOK3, PAIP2B, ANKRD9, MRPL10, N4BP2, MRPL20, TREX2, CDX2, ARHGEF18, CDKL4, ADAMTS3, OR11A1, SYT3, RUFY1, POLH, LRRC75B, TSKS, VIRMA, IRGQ, FDXR, LSG1, ERBB3, GMPR, CHMP3, OGG1,
NXPE3, THNSL1, FASTK, LRRIQ3, OR13G1, NEUROG3, BUD23, SPMIP9, TMEM102, ZC3HAV1L, NAALADL1, NOP14, ITGAX, HSPB2, HOXC10, TIGD3, PAX8, OOEP, CREB3L2, ALMS1, ENO3, ALKBH6, ATP9A, ESS2, IPO8,
ARB2A, TAS1R3, PRRG2, ADAM9, TMX3, P2RY2, TMEM260, ZGRF1, C1R, ARL6IP6, CD2AP, CLEC4F, PPL, SGCA, LSM1, DUSP22, MME, TRMT10A, KLF8, LPCAT2, SPAST, CSNK1G2, LSM4, KLHL12, PTGES3,
GPR157, LSM3, UBR1, ZCCHC2, COX11, DCUN1D4, FGD1, DUSP28, ATP23, CTCF, POLR2F, POGLUT1, GZMH, CPVL, NKRF, TEX26, NINJ1, MMGT1, CACNG2, RCSD1, ACR, GUCY2D, RARRES1, GMNN, GHRH,
HPD, FAM199X, MARF1, DCAF15, FCHSD1, GBGT1, FDXACB1, ABCF1, CENPL, SLC39A4, NUPR2, SPTY2D1, TRARG1, RGP1, MOGS, EVI2A, PPP4R1, CIDEC, CAPRIN1, IL7, ACO2, ORC1, STBD1, RFC1, TASL,
TNK2, SPATA9, GFOD2, TMEM86B, CASP14, MRPS22, RAB32, AANAT, SI, DTWD2, LOC101928761, MVB12B, LRRC61, ITK, LIPI, IRAK1BP1, SFTPC, PCYOX1L, RHOF, GSC, CEACAM19, LOC728763, KCTD15, WDR5B, VTA1,
SERTAD2, FAM171A2, CD151, XDH, SFR1, UIMC1, DGAT1, DPP9, EMP2, FBXO7, ARHGAP23, ALKBH4, TSACC, SIX6, HEBP2, FFAR4, DAB2, SLC9A7, ACSM5, MRPL12, BFAR, TPRA1, MFAP1, POPDC3, MSH2,
WDR4, TCF7L1, VSX1, WDFY4, MRPS10, MTIF3, HTRA4, GULP1, GPATCH11, URB2, CELSR2, NAA15, GPSM1, DRC3, KIF3B, CDNF, RTP1, HAL, RPL37, NAP1L2, SLC7A2, SIAH3, RPAIN, RGL2, COL14A1,
HAAO, RBCK1, FARSA, GPR107, CYP2U1, SGCD, ZNF519, CRYGN, TYW2, STIP1, SIGLEC8, ZNF444, COL4A6, DHRS13, DTX2, VPS53, RABEPK, INSR, PNKD, BCAM, TMEM80, RPP30, SLC44A3, KBTBD3, SUFU,
CCDC42, CD70, KDELR2, TGM1, METTL14, UBTD1, CHD6, DDX21, SLC9D1, GPR183, HSPB1, WDFY3, CIT, BBS7, TPX2, TWSG1, MIEN1, ZSCAN22, TMEM25, CENPU, PRMT1, ATP6V1G3, KCNRG, FAM169A, FGF21,
CDK2AP1, RPRD2, SIGLECL1, CALCB, EDEM3, CABP2, OCEL1, GUK1, CCDC198, NCCRP1, SLC37A4, EP400, ARHGEF6, TMEM242, GLRA4, PROP1, CDC34, TTK, TTC3, PRELID3B, RNASEH2A, NXPH4, S100G, GPR137, AGTRAP,
ZDHHC1, MICALL2, LYAR, MYBL2, MRPL39, CREB3L1, SERTAD1, SELE, PTER, SPATA21, NCOA7, SLC60A2, COX5A, BOLA3, CASTOR1, ASIC5, PRDM2, HAPSTR1, MRPS35, KIF6, HACD4, UCKL1, B3GNT7, APOA4, RPS19BP1,
CCDC102A, GPR63, BPIFC, MSH4, DPP8, NFATC2, TNFSF14, ADAM23, PFDN2, HSPBAP1, MPLKIP, ERBB2, FERMT3, TMEM231, RADX, EFEMP2, SLC7A6, RNF208, SH3RF2, CFAP52, NAA10, DOK4, MRS2, VAMP8, C9orf50,
ENDOU, ZNF398, ZNRF2, STEAP4, UPK3BL1, PLA2G4D, DNAJC13, WDR76, SLC12A4, TMEM79, IRF2BP1, VAC14, DNAJA1, SMS, SKA2, THEM6, ZMYM1, INTS6L, KCND1, CSNK2B, SGO1, PGAP4, CLDN14, SGCB, S1PR2,
PPP2R2B, PWWP2B, CSNK1D, CPA2, VWA2, RALBP1, CYP4F2, TINF2, MTO1, IFFO1, PAPPA, RPL7A, ZNF8, NKAPL, G3BP2, RPP14, SCRG1, INTS6, GOLT1A, HSDL1, TSSK3, ATP4B, BEND6, CHRNB1, ERMP1,
MRPL45, CMTM2, RPL35A, TSEN54, TXNL4A, UFSP2, PRRX1, ARHGAP15, PIK3CG, SKP1, ZBTB1, NECTIN4, TRAPPC8, PRCP, PSTK, SLAIN1, TAAR2, UBQLN1, SLC35G1, DMRT3, DNAJC15, RAB2B, CNOT11, VPS41, KRT76,
BCL7B, RFK, LIN54, KLHL27, TMEM160, IL18BP, LGALS1, ADPRM, FAM120B, COPS5, PER3, CEP250, A4GNT, DCP2, ZFAND1, ADAMTS5, FAT1, TRIM33, CST9L, CCNA2, SLC27A2, ITPR3, KNOP1, CCL4, SENP5,
MVB12A, CCDC186, PFN3, BOLA1, HEXIM2, GRXCR1, SCRN2, SLBP, MNT, CATSPER2, TBC1D16, RP1, NAF1, KLHL6, PEX14, SS18L2, SHLD2, CUEDC2, EVPL, PTP4A1, CCP110, HERC6, HMGXB4, OAZ2, ISG20,
GRPEL2, POLRMT, BABAM1, NFKBID, WDR7, PHLDA2, CLPB, CCDC191, FBLN7, COPA, RBM11, MAPK6, POMT1, UBE2C, DMAP1, NT5C1B, CISD1, PTPRCAP, SERPINA12, MSANTD3, RAB9A, CYP2R1, MAP7D2, FSD1, GOLGA4,
ARMCX1, B3GALT5, ECI2, ULK1, ING3, CAPN7, CHRM2, DNAI7, BNIP3, WDR1, ASXL2, ANKRD16, UBE2V1, COPS7B, SLCO1B3, PLD1, ZMYM2, PTRH1, ZNF764, DDHD2, PTPN21, LGALS3, WDR59, HEBP1, SEPTIN14,
BCAR1, SP7, ADPRHL1, SNIP1, SAMD10, GPR108, FTSJ1, TREH, RASSF10, CHPF2, B4GALT5, SOX5, GBX2, CNTN2, PFN2, SPATA31F1, PRDM4, PDILT, PACRG, TMEM147, NIT1, PHOX2B, RO60, DRC5, GIP,
IFNB1, MUC5B, TM7SF2, OAS2, HYCC1

Low expression (537):
PPRC1, CASP7, SLC12A7, SELENOV, FXYD1, CLDN18, LRRC3B, COMMD3-BMI1, GAS2L1, PRR14, GDF2, SLC25A35, MAST3, ADAMTS9, RGMA, SMAGP, SLC9A5, C9orf43, TPD52, FERRY3, C11orf91, LY6G6C, TEX38, SEMA4C, OR52I2,
EPOR, RTCB, MFSD11, MAOB, CES4A, SYCE2, CHD1, ANKK1, XYLT2, FRMPD2, ZXDC, GMEB1, ZDHHC18, LURAP1, DRC10, ANAPC16, CCBE1, WNT6, HSPA4, GATA3, NR2F1, SUCO, TSPAN15, AS3MT, CYYR1,
ZNF717, UGT2A2, RPP25, TMEM64, ACOX1, TNFSF4, GPR4, CLDN8, TRPC3, PABPC4L, AP3B1, TXNDC11, C8orf76, RIN1, LZIC, ZNF641, RHOBTB2, DNASE1L3, SLC39A1, ALOX12, TDP1, IGSF1, AGR3, ZFP3, AKT2,
CCNYL1, OSBPL3, GOLGA2, VSTM4, PTPN7, PCCA, TGFB1, CILK1, CCNG1, FCSK, CXCL12, CPNE5, C16orf78, CRIM1, DKK2, ZC3H10, DAPP1, DPEP2, LCN10, BCL9, SAR1A, IGF2R, CDK5RAP3, SMAD2, STYXL2,
WIPF1, CYP7B1, GSTM1, NR2C2, SPINT1, NSMCE4A, FAM229B, FSHR, DCDC1, CNPY4, MYOD1, TFAP2D, BTBD7, DEUP1, CCNY, EIF4EBP1, SEMA3G, LGR6, CYP17A1, CCL5, CLMN, MAMDC2, NLRP2, UBXN10, OSGEP,
RING1, CXorf66, SCML4, TRPC7, TMEM95, SAYSD1, ERG, GPR132, DNAJC4, PARP8, CASZ1, TMEM236, OXCT1, MYOM3, DNAL4, NUP107, STXBP2, TOLLIP, MAP3K19, COL8A1, VWA3A, ATG9B, CNOT6L, AKR1C4, SH3RF3,
VPS33A, CIMIP2B, SAP130, SSBP1, CDC42EP2, PLTP, RETREG2, TSKU, CYBB, IFIT1B, IYD, VPS28, SPATA2, BANF2, LLGL2, EVC, BORCS7, ZNF496, GARIN1B, SCARF1, MTMR4, SAP30BP, DDR2, MDM4, IL10RB,
HUS1, KLK7, SH3KBP1, PDE5A, WFDC1, NUDT16L1, GRIP1, MATN4, ALDH6A1, XCL1, TAX1BP3, CDC6, CCNK, UTP18, XPO1, LRIT1, PDX1, RHBDL1, PSMB10, PTCRA, SOX4, VPS52, ACVR2A, GTF3A, ZIC2,
SLC6A20, COMMD2, CLCN1, ARL4A, FNDC8, ADNP2, ILK, LRRC8D, OXGR1, SLC25A42, EYA2, BEX4, UCMA, TAGAP, RDH5, GPR26, TMEM168, PROX1, SNAI3, FOXF2, GPRC6A, KRI1, XRRA1, ZNF565, MCFD2,
MRGPRX4, C20orf141, FGF3, SNX33, WLS, SNTA1, MCM3, FERMT1, SMTNL2, ACKR2, RGL3, SYT5, NUBP2, TXNDC2, GSX1, SELENOW, TMEM209, ATPSCKMT, IFT38, MICOS10, ZFPM2, CYC1, TRPS1, TOE1, PIP5K1A,
NEDD8, CTSA, FADS2, HK3, HOXA7, ZNF346, PIM1, NCOA3, SLC23A1, SLC1A3, BTBD3, HOXA9, BCAR3, RSBN1, CDC42EP4, CIMAP1A, NT5DC3, OAF, WIZ, CYP11A1, ITGB6, LSR, PMM2, ADGRD1, FXR2,
BRMS1, CLNK, SPNS3, ALDH1A1, CABYR, APPL2, SLC30A1, SSR4, ZFYVE21, CBR4, TMEM119, UTP15, PM20D1, TMEM179B, SLC26A11, TLCD2, FKRP, MMP12, OR6A2, SACK1C, PRRC1, EFCAB5, MYO1B, AK9, ICOS,
XRCC4, FTSJ3, TBC1D32, ABI1, GUCY2F, TMED10, TAAR6, LRP4, ZFP36, GRN, C6orf141, SPMAP1, RAB1A, NT5C, MYL1, KLF6, MTTP, PRG2, GPR161, GABRD, RELL1, SMIM23, PCDHGC3, KHSRP, RAI14,
NIPAL2, VMAC, RBM12B, KLHL22, PDLIM5, C1orf54, LAG3, RIPOR2, MYO9B, CHLSN, TMEM164, PSMG3, DOC2A, GPC4, P4HA1, MTFR1L, SPHK2, LSM6, HNRNPF, SPAG8, APOL6, GLCE, MORC4, STX5, CRISP1,
LYRM9, CCL20, NLRP6, EPCIP, BLVRB, WDR5, STK38, DSG4, LOC102288414, ZBTB2, RYBP, SESTD1, FBXL19, ZEB2, FBXW4, ZCWPW1, ARID1B, BARX2, SH2D4B, RAMP2, EXT2, ADAM10, CHERP, BMF, KDM2A,
SNAP29, MAD2L1, EBNA1BP2, VPS37D, CD79A, DIAPH3, SMOX, ATXN7L1, ZFP92, RAB5C, RPS3, KRTCAP3, PTK2, SNAI1, SHISA2, DRAM1, ADCY6, GCA, KDM6A, KRT15, WDR26, TMEM82, NECTIN2, RNF144A, C3orf52,
CAPSL, NELL2, PACSIN1, SETDB1, F13A1, GABRB1, PCDHA2, RGS20, ADAM12, LAMA4, C1QTNF9B, TBC1D21, CSRNP3, ALG3, BPIFB2, SYBU, ZNRF4, TBCE, CNIH3, CYS1, GZMK, TSPYL1, UBE2T, GDA, YEATS4,
SLCO2A1, AEBP1, AGL, CCDC28A, YPEL1, KCNE3, FCER2, VKORC1, TAFA3, SLC49A4, CDIPT, NRARP, ID2, NTF3, GABRA6, SLC9A3, MTIF2, UNC5D, PTP4A3, CTXN2, AGBL5, LRRC10, HPDL, ZC3H12B, NNMT,
RIPK3, SNX24, ADAM17, EEF1G, F3, INO80, TEX55, MTARC2, PTK2B, PRPF40B, TSGA13, FANCL, SSH2, ZMYM3, VWA3B, NR3C1, C7, CALHM2, LMBRD1, SMC4, PTPRN2, OR4D6, GRM1, RGS8, MARCKSL1,
PCDHGA7, GOT1L1, CNTROB, SERPINB13, SHMT1, FZD4, HTATIP2, KRT24, RCVRN, MYO1E, LRRC36, PCBP4, CA13, FOS, FCGR2B, CFAP95, MAP3K21, NOS3, TMA7, KIRREL2, ITGA5, C1QC, SLIT3, OR8I2, TFAM,
RTL6, ERO1A, PEX11A, AKNA, PIGY, FLRT3, FBXL16, CTSG, GUCY1B1, CSF2RA, OR4C45, PTGS2, UBE2Z, CNTNAP3, DXO, ERP44, DDX18, SSR3, UBE2B, PRSS57, PSME1, ARMC10, ZNF644, HOOK1, KLK12,
TEX36, CDH11, MPPED2, NGRN, SNX15, DPY19L3, KCNG3, SP3, WDR36, GALC, HINT2, PRPF38B
